Organism: Homo sapiens
Source: miEAA, miRTarBase mature

microRNAs (21):
hsa-miR-1301-5p, hsa-miR-3936, hsa-miR-4305, hsa-miR-499b-5p, hsa-miR-517-5p, hsa-miR-548ac, hsa-miR-548ae-3p, hsa-miR-548ah-3p, hsa-miR-548aj-3p, hsa-miR-548am-3p, hsa-miR-548aq-3p, hsa-miR-548bb-3p, hsa-miR-548d-3p, hsa-miR-548h-3p, hsa-miR-548j-3p, hsa-miR-548x-3p, hsa-miR-548z, hsa-miR-5582-3p, hsa-miR-645, hsa-miR-6502-5p, hsa-miR-6822-3p

microRNA set: FRMD5
